# manganese ion binding

Organism: Saccharomyces cerevisiae S288C
Source: Gene Ontology annotations
Aspect: molecular function
Evidence codes: IBA biological aspect of ancestor; IDA direct assay; IEA electronic annotation

Binding to a manganese ion (Mn).

Genes annotated directly (5):
- CAR1 (arginase): enables, IDA PMID:1939179; IBA
- DBR1 (RNA lariat debranching enzyme): enables, IDA PMID:35459748
- RRP40 (exosome non-catalytic core subunit RRP40): enables, IDA PMID:17159918
- SOD2 (superoxide dismutase SOD2): enables, IBA
- YPK9 (putative acid anhydride hydrolase): enables, IDA PMID:22361905; IDA PMID:23202360

Genes annotated directly: enables, IEA (5):
PCD1, ICP55, MRE11, YFR006W, DCP2

Identifier: GO:0030145
Synonyms: manganese binding; Mn binding
Parent terms: is a transition metal ion binding
